# congenital myasthenic syndrome 4C

Organism: Mus musculus
Source: Rat Genome Database disease ontology annotations
Evidence codes: IAGP association of genotype and phenotype; ISO sequence orthology

A congenital myasthenic syndrome characterized by autosomal recessive inheritance of postsynaptic neuromuscular junction defects, early-onset muscle weakness, and low amplitude of the miniature endplate potential and current that has material basis in homozygous or compound heterozygous mutation in the CHRNE gene on chromosome 17p13.

Genes annotated directly (6):
- Asl (argininosuccinate lyase): ISO from ClinVar PMID:25741868
- Chat (choline O-acetyltransferase): ISO from ClinVar PMID:12548525
- Chrnb1 (cholinergic receptor nicotinic beta 1 subunit): ISO from ClinVar PMID:17576681
- Chrne (cholinergic receptor, nicotinic, epsilon polypeptide): IAGP from MouseDO; ISO from CTD; ISO from OMIM; 1 more
- Gfpt1 (glutamine fructose-6-phosphate transaminase 1): ISO from CTD; ISO from ClinVar PMID:23794683
- Musk (muscle, skeletal, receptor tyrosine kinase): ISO from CTD; ISO from ClinVar PMID:16199547

Identifier: DOID:0110679
Synonyms: CMS1D; CMS4C; CMS Id; congenital myasthenic syndrome 4C, associated with acetylcholine receptor deficiency; congenital myasthenic syndrome associated with acetylcholine receptor deficiency; congenital myasthenic syndrome type Id
Parent terms: is a autosomal recessive disease; is a congenital myasthenic syndrome 4
